PC(20:5(5Z,8Z,11Z,14Z,17Z)/24:1(15Z))
Homo sapiens, Harmonizome dataset HMDB Metabolites of Enzymes

Link: http://www.hmdb.ca/metabolites/HMDB08520
Set type: metabolite
Association: protein-metabolite associations by manual literature curation
Measurement: association by literature curation

Genes (77):
PLTP, PLA2G4C, PLA2G12B, ATP8A1, LRAT, ATP10B, PLA2G4A, ATP8B1, PLA2G2E, ATP10D, PEBP4, ATP11B, CHPT1, PLD4, PEMT, LPCAT1, ATP8A2, LPCAT2, PITPNA, CLC, PLA2G4F, PLCD3, CEPT1, PLA2G6, PLD6,
PLA2G5, PLA2G12A, SGMS1, PLSCR5, PLSCR4, PLA2G2D, ATP10A, ATP11A, CHKA, PLA2G3, PLSCR1, SCGB1A1, PLD1, PLSCR3, PITPNM2, PLA2G2A, PCTP, ABCB4, PLA2G1B, PLB1, PITPNB, SGMS2, PITPNM1, LCAT, PLA2G4D,
LYPLA2, LYPLA1, ATP9A, PTDSS1, PLA2G10, PLA2G4B, PLA2G4E, PCYT1A, PCYT1B, PLA2G15, PEBP1, PLA2G2C, PITPNM3, PLA2G2F, APOA5, BDH1, ATP11C, PNPLA6, ATP8B3, PLD3, PLD2, PLSCR2, ATP8B2, ARFGAP1, LPCAT3,
MOGAT2, ATP8B4
